PRPF38A (Homo sapiens): relations recorded in MSigDB transcription factor motif sets

PRPF38A has its expression controlled by AR; E2F1; FOXO1; FOXO4; SP1; TFDP1.